Organism: Homo sapiens
Source: Harmonizome dataset DisGeNET Gene-Disease Associations
Set type: disease
Association: gene-disease associations curated from genetic association studies
Measurement: genetic association by data aggregation from genome-wide association and other genetic association studies

Genes (8):
PDGFB, PDGFRB, MIA2, PTH, SLC20A2, MYORG, XPR1, RALGAPA1

Gene set: Fahr'S Syndrome (Disorder)
Link: https://www.disgenet.org/browser/0/1/0/C0393590
